# H3K9me3_CD4+ CD25- CD45RA+ Naive Primary Cells

Organism: Homo sapiens
Source: Harmonizome dataset Roadmap Epigenomics Histone Modification Site Profiles
Set type: histone modification site profile
Association: gene-histone modification site profile associations by modification of histone near gene in cell or tissue
Measurement: histone DNA-binding by ChIP-seq

Genes (31):
MIR216A SNORD116-27 ZNF418 LOC642236 ROCK1P1 ZNF137P OR10H4 SNORD115-3 MIR4657 NOS3 ZFP37 ANKRD30BL OR4K17 ZNF540 PCDHB3 BSX SNORD115-10 SNORA70G PCDHGB2 ZNF415 ZNF285 RANBP17 ARHGAP39 BAAT ZNF502
SNX16 PCDHA2 DKFZp434L192 NKAPL OR9G9 OR9G1
